negative regulation of T-helper 2 cell cytokine production
Homo sapiens, Gene Ontology annotations

Any process that stops, prevents or reduces the frequency, rate or extent of T-helper 2 cell cytokine production.

Identifier: GO:2000552
Synonyms: negative regulation of Th2 cell cytokine production
Parent terms: is a negative regulation of T cell cytokine production; is a negative regulation of type 2 immune response; is a regulation of T-helper 2 cell cytokine production
Regulates: negatively regulates T-helper 2 cell cytokine production
Aspect: biological process
Evidence codes: IDA direct assay; IEA electronic annotation; ISS sequence or structural similarity

Genes annotated directly (4):
- ARG1 (arginase 1): involved in, IEA
- IFNA2 (interferon alpha 2): involved in, IDA PMID:20554961
- IFNB1 (interferon beta 1): involved in, IDA PMID:20554961
- TBX21 (T-box transcription factor 21): involved in, ISS; IEA
